Organism: Bos taurus
Source: Gene Ontology annotations
Aspect: molecular function
Evidence codes: IBA biological aspect of ancestor; IEA electronic annotation; ISS sequence or structural similarity

Genes annotated directly (1):
- BTD: enables, IEA; ISS; IBA

GO term: biotinidase activity
Catalysis of the reaction: biotin amide + H2O = biotin + NH3.
Identifier: GO:0047708
Parent terms: is a hydrolase activity, acting on carbon-nitrogen (but not peptide) bonds, in linear amides
